hereditary sensory and autonomic neuropathy type 6
Rattus norvegicus, Rat Genome Database disease ontology annotations

A hereditary sensory and autonomic neuropathy characterized by neonatal hypotonia, respiratory and feeding difficulties, impaired psychomotor development, and autonomic abnormalities that has material basis in homozygous or compound heterozygous in the DST gene on chromosome 6p12.

Identifier: DOID:0070151
Synonyms: hereditary sensory and autonomic neuropathy, type VI; HSAN6; HSAN VI
Parent terms: is a hereditary sensory and autonomic neuropathy; is a autosomal recessive disease
Evidence codes: ISO sequence orthology; ISS sequence or structural similarity

Genes annotated directly (1):
- Dst (dystonin): ISO from OMIM; ISO from ClinVar PMID:16199547; ISS from MouseDO
